# positive regulation of anterior/posterior axon guidance (GO:1905488)

Organism: Caenorhabditis elegans
Source: WormEnrichr library Coexpression Predicted GO Biological Process 2018
Set type: genes predicted for the term from their co-expression with genes already linked to it

Genes (162):
efn-2, egl-44, pbo-6, pat-4, snf-11, jnk-1, gbb-1, hda-4, dgk-1, frm-3, syd-1, lin-2, slo-1, syd-2, hif-1, unc-5, unc-14, unc-79, ddr-1, acy-3, lad-2, cmk-1, F21D12.3, unc-18, Y67D8C.9,
rrc-1, ttx-1, vab-3, egl-19, tpa-1, unc-64, stn-1, ceh-6, trp-2, unc-49, F10E7.9, C56G2.4, klc-2, unc-104, zag-1, abts-3, gid-2, aex-3, spc-1, unc-3, mks-3, unc-10, tax-6, cka-2, tbx-2,
sma-9, bug-1, che-2, syg-1, apa-2, egl-2, zoo-1, lin-59, egl-15, ldb-1, unc-44, syg-2, jmjd-3.1, haly-1, unc-70, mapk-15, exc-7, sup-37, lin-17, ptl-1, madd-4, ace-2, toca-1, gpa-7, hlh-30,
tbc-16, unc-103, F43B10.1, kin-2, aat-5, dpy-23, sfrp-1, twf-2, tmc-1, unc-83, plx-2, unc-9, daf-19, unc-2, mab-9, aat-3, plc-1, unc-36, dyc-1, atgp-1, unc-53, unc-86, dep-1, cdk-14, sdn-1,
cgef-1, unc-115, clip-1, rei-2, fmi-1, shn-1, sem-4, unc-6, lin-14, ptp-3, jph-1, camt-1, C17H11.6, unc-43, dma-1, sad-1, ZC190.4, acy-1, ceh-22, unc-13, nhr-3, B0198.3, ast-1, pha-4, pry-1,
hst-3.2, egl-30, madd-2, unc-7, jac-1, zfh-2, tlp-1, sup-12, olrn-1, kin-29, mig-10, egl-8, deb-1, svh-5, exc-5, egl-10, unc-80, zfp-1, lgc-39, ftt-2, ikb-1, mrp-1, lrch-1, F47G4.4, unc-41,
cpna-5, nlg-1, hlb-1, che-12, dyf-1, dlk-1, marc-5, soc-2, ceh-14, cfi-1, asd-2, unc-73
